Organism: Macaca mulatta
Source: Gene Ontology annotations
Aspect: molecular function
Evidence codes: IBA biological aspect of ancestor; IEA electronic annotation

Genes annotated directly (3):
- PICALM (phosphatidylinositol binding clathrin assembly protein): enables, IEA; IBA
- SEC24C (SEC24 homolog C, COPII coat complex component): enables, IEA; IBA
- SNAPIN (SNAP associated protein): enables, IEA; IBA

Genes annotated directly: enables, IEA (8):
ANKRD27, LRRK2, SNAP25, SNCA, STX17, STX1A, STX7, UVRAG

Genes annotated directly: enables, IBA (25):
CPLX1 EXOC3 EXOC3L1 EXOC3L4 GOSR2 LOC703257 SEC24A SEC24B SNAP91 SYT1 SYT10 SYT12 SYT13 SYT15 SYT17 SYT2 SYT3 SYT4 SYT6 SYT7 SYT8 TNFAIP2 VAMP7 VTI1A VTI1B

Genes annotated directly: enables, IBA; IEA (8):
- CPLX3 (complexin 3)
- CPLX4 (complexin 4)
- NBAS (NBAS subunit of NRZ tethering complex)
- SEC24D (SEC24 homolog D, COPII coat complex component)
- SYT11 (synaptotagmin 11)
- SYT5 (synaptotagmin 5)
- SYT9 (synaptotagmin 9)
- VPS50 (VPS50 subunit of EARP/GARPII complex)

Further genes annotated to more specific terms (19):
- SCFD1 (sec1 family domain containing 1)
- SNAP23 (synaptosome associated protein 23)
- SNAP29 (synaptosome associated protein 29)
- SNAP47 (synaptosome associated protein 47)
- STXBP1 (syntaxin binding protein 1)
- STXBP2 (syntaxin binding protein 2)
- STXBP3 (syntaxin binding protein 3)
- STXBP4 (syntaxin binding protein 4)
- STXBP5 (syntaxin binding protein 5)
- STXBP5L (syntaxin binding protein 5L)
- UNC13A (unc-13 homolog A)
- UNC13B (unc-13 homolog B)
- UNC13C (unc-13 homolog C)
- VAMP1 (vesicle associated membrane protein 1)
- VAMP2 (vesicle associated membrane protein 2)
- VAMP3 (vesicle associated membrane protein 3)
- VAMP8 (vesicle associated membrane protein 8)
- VPS52 (VPS52 subunit of GARP complex)
- VPS54 (VPS54 subunit of GARP complex)

GO term: SNARE binding
Binding to a SNARE (soluble N-ethylmaleimide-sensitive factor attached protein receptor) protein.
Identifier: GO:0000149
Synonyms: SNAP receptor binding
Parent terms: is a protein binding
Child terms with annotated genes: syntaxin binding (20)
